Breast_Zhang07_60genes
Homo sapiens, GeneSigDB

Table 3 The Reporter List Derived from the Combination of Two Breast Datasets

Tissue: Breast
Study organism: Human
Platform: multiple platforms
Source paper: PMID 17883867, Table31

Genes (57):
RRM2, ZDHHC13, SLC7A5, PCM1, TXNRD1, EMC8, CNTD1, NCAPH, FEN1, GART, NUP205, TRIP13, TLE1, TROAP, ACTR3, PLIN2, PIR, NCAPD2, JPT1, CCNA2, CIAO1, PGK1, ITPR3, ACTL6A, PTDSS1,
VAV3, ARL4C, CXCL14, DEPDC1B, MPL, GATA3, PTTG1, PRDX4, MIS18A, ACADSB, USP6NL, PTGER3, EXT1, ITGBL1, BUB1, CDC25B, UBQLN1, ESR1, BCL2, GGH, YWHAG, TFDP1, SCUBE2, MS4A7, CFB,
KIFC1, CKS1B, LRP8, ZBTB4, PLOD3, BIRC5, GSTM3
